GCM2 (GCM transcription factor 2)
Homo sapiens, ChEA3 tissue library, pancreas

Content: genes co-expressed with the factor in samples of this tissue

Co-expressed genes (300):
ZNF788P, LA16C-60G3.8, KRT28, ZNF780A, UTS2B, B4GALNT2, PPIP5K2, ZKSCAN3, ZNF519, MTO1, IZUMO1R, PCSK5, ANKRD20A3P, WTIP, ZC3H11D, NOS2P3, NPAP1P4, ZNF562, KCNB1, RP11-377H23.1, ANTXRL, WDPCP, SPATA31B1P, SHISA9, KATNAL2,
SMG1P7, STK33, TMEM95, IGFL4, RP11-114H7.2, AL023806.1, DRC11L, GTF2IP7, ZNF670-ZNF695, MTND2P20, HELB, KCNK18, CSPG4P12, CCDC125, ACSM2A, DDHD1, RP11-124L9.2, RP11-9J18.1, CLUHP8, PUS7L, SPATA31D5P, ERVW-1, TOGARAM2, C2CD3, PARP15,
LINC00680, SIGLECL1, ABCA9, KYNU, TCP10L3, CPN2, KCNV1, ZNF445, SPATA31D3, SLC27A5, AKR1B15, RP11-511P7.4, PCDHA4, RBM28, ABCC11, CYB5R4, RPL3L, OR6U2P, RP11-169L17.3, APOL4, RP5-1000K24.2, RP11-605F14.2, SMAD2, RP11-455G16.1, HLA-L,
CYB5R5, TIGD1, FGF13, FTO, SLC35D4, ABCC12, AC006499.6, KIAA2012, DNM1P51, GALR1, INO80C, CHP2, FOXD4L5, SPATA31A3, NTRK3, OLA1P3, TOR1AIP2, TPH2, MCF2L2, KLRD1, MGAT4C, CECR7, CCDC144NL, SPATA31D2P, RGR,
TEX9, ANKRD20A19P, POLR1HASP, AC008072.1, RP11-402K9.1, SHC4, CFAP69, DNAJB8, POU2AF1, ROCK1P1, ANKRD20A8P, GOLGA6L6, HTRA4, XKR4, RP11-307A17.2, PLCG2, NOS2P1, MTCO1P9, REXO1L6P, MED15P1, CLUHP11, REXO1L1P, CTCFL, OR11A1, ACE3P,
SFTPB, NEGR1, CMSS1, SLC7A15P, PDZD9, CFAP92, GOLGA8R, OR7E94P, ZNF200, SLC2A5, ZNF646P1, ALG11, ALG9, RP11-153M7.3, CLN5, PATE4, RP11-12A20.6, GLDCP1, SLC22A25, MAPK9, PRNT, CEP43, SLC14A2, FSIP2, CYP4A11,
SULT1C5P, SPATA31E1, DMRTB1, ABCA13, GLIPR1L2, HNRNPA1P54, C16orf96, GRIN2B, RDH16, CTC-490E21.13, DYNAP, L2HGDH, BPIFA3, ASB3, ANKLE1, MTRFR, RCVRN, C4BPB, MYORG, TTC34, PRR30, RP11-536C10.21, RP11-548K12.5, LECT2, ACSM2B,
CYSLTR1, LIMD1, SERPINA13P, RP11-451O13.1, CDH8, CSHL1, CABP2, CYP2G2P, CACNB4, ABCD1P2, SPATA31E2P, GADL1, H1-4, KLF8, OR2H1, SFTA3, GOLGA6L22, VSX2, CACNA1G, RP11-10O17.1, EFCAB12, BX004987.1, RNFT2, ORC6, TTC7B,
RP11-104H15.12, MPP4, ACBD7, CDKL5, CAPS2, CCDC122, CICP8, OPRM1, POTEC, TUBB8, GJA8, RP11-395L14.13, PRDM7, DNAH11, TMEM182, MOXD2P, ABCA6, ROPN1, RP5-1063M23.3, ARL10, KLF18, PATE2, DMRTC2, SLCO1A2, MRPS5,
DNAAF4, PDE12, RP11-726G1.1, SLC22A12, ZNF585B, NUP210P1, ZNF705G, AC125634.1, KIR3DX1, UBQLN3, FAM27E3, FEM1A, RP11-74M13.4, TMC2, KIN, KHDC1, MED15P7, DCDC1, OR4H12P, PPP1R26P2, FPGT-TNNI3K, ADCY2, ZAN, KLHL33, RP11-204E4.4,
WDR89, USP17L2, HTN1, MED9, TUBB8P5, RP11-424E7.6, PRR20A, PRR20B, PRR20D, PRR20E, SALL4P2, PXMP4, PDE6A, KIR3DL3, SIGLEC21P, DNM1P34, BIN2P1, OR10C1, OR9G2P, ABCC9, GALNTL6, HLA-DQA1, NXNL2, ZNF844, MUC7,
CLUHP5, C4orf36, ZNF470, FRK, FAM221A, PRB4, OR52X1P, ARHGAP22, HERC2P4, CHRNA7, STARD9, FREM3, ODF2L, S100A7A, RP11-646I6.3, KCNA1, TPCN2, POTEI, RP11-98J23.1, AGO3, BPIFB4, RP11-597A11.3, FAM241A, LCT, RP11-823P9.3
